# GEM

Organism: Homo sapiens
Source: miEAA, miRTarBase mature

microRNAs (24):
hsa-miR-1343-3p, hsa-miR-145-3p, hsa-miR-26b-5p, hsa-miR-29a-5p, hsa-miR-3074-5p, hsa-miR-3119, hsa-miR-3121-3p, hsa-miR-3155a, hsa-miR-3155b, hsa-miR-335-5p, hsa-miR-3671, hsa-miR-3679-3p, hsa-miR-3690, hsa-miR-3920, hsa-miR-3974, hsa-miR-4254, hsa-miR-484, hsa-miR-5093, hsa-miR-544a, hsa-miR-5692a, hsa-miR-607, hsa-miR-6783-3p, hsa-miR-7152-5p, hsa-miR-875-3p
